Organism: Homo sapiens
Source: ChEA3 tissue library, other lower GI
Content: genes co-expressed with the factor in samples of this tissue

Co-expressed genes (300):
SERPINH1, NFATC4, EFEMP2, DBN1, PTK7, BMP1, NXN, MARVELD1, DTX3, NES, NLGN2, KANK2, GPSM1, FKBP10, OLFML3, GPC1, PTMS, RARG, PCDHGC3, SAE1, PCED1A, DLG4, PLOD1, ADGRA2, ARHGEF17,
SCARA3, ZYX, AEBP1, TSPAN9, SLC12A4, PIP4K2B, THY1, SMARCD3, AP2M1, AHDC1, SMO, NPR2, SPON2, NISCH, NAB2, MFGE8, ISLR, EBF4, SDK1, SULF2, CRTAP, PCOLCE, P3H3, NUMBL, POLR2A,
CNTNAP1, TNPO2, DCTD, STRA6, PLXND1, HTRA1, CRMP1, PACS1, COLGALT1, PHLDB1, MEIS3, RIC8A, MAGED2, AARS1, RTL5, TBX2, DCTN1, PTH1R, SHC1, FHOD1, CPXM1, COL6A1, EPHB4, OBSL1, OLFML2B,
ZCCHC24, OAF, NCKAP5L, HOXA11, BIN1, MXRA8, PTPRS, HIC1, MXD4, RUSC2, FSCN1, SLC39A13, MAP4, CIZ1, NOTCH3, PTPRA, EHD2, SYNGAP1, IFFO1, DVL2, GLI1, GTF3C1, ADAMTS7, MAPK12, MRC2,
ZNF618, ANGPTL2, CD248, CD99L2, PLXNA1, SEPTIN5, NCOR2, CD276, CACNA1G, PLPPR2, TXLNA, CLIP3, EFS, ESYT1, ECM1, CD81, PFKM, SH3PXD2B, CDC25B, OSBPL5, ADAM33, SLC4A3, STMN3, ANXA6, SMPD4,
ULK1, RBPMS, FBLN1, POLDIP3, RTL8C, SND1, UBAP2L, TBL1X, PCGF2, ADAMTS10, HK1, ATN1, DCHS1, KRABD3, EFNB3, CAD, LSS, OSR2, LRRC8A, PRRC2A, ADCY3, TMEM109, BGN, PPP1R18, CMTM3,
COL6A2, LAMC3, RAB34, COL1A1, LTBP3, EPHB6, MAGED1, FBLN2, EVI5L, BMERB1, RAB3IL1, UBQLN4, DPYSL4, BOK, IQSEC1, PDGFRB, ARHGEF40, GNAI2, CUL7, RCOR2, IGFBP4, AP2A1, TCF3, LY6E, SEC61A1,
APEX1, SLC26A10P, RASL12, RFTN1, CDK4, COPZ2, PPRC1, SPINDOC, FGD1, TUBB6, IMPDH2, CACNB3, RASA3, CALHM2, ZNF362, SERPINF1, MARCKSL1, LAMB2, RNF187, CYB5R3, B4GALNT4, SH3RF3, USP22, DNM1, CSNK1E,
KCTD2, MAGED4B, KIF7, CBX6, MTCH1, C1R, GNL1, SYDE1, GIT1, HAND2, FADS2, ZDHHC8, NRBP1, MECP2, CNP, FOXL2, GPR161, EIF3B, CAMKK1, RNF4, VIM, KLHL22, FBXO41, PRKACA, SLC35B2,
UBA1, ZNF512B, SIN3B, SOX12, RIPOR1, P3H1, NRSN2, ABCA2, MYC, ENG, PIP5K1C, LGALS3BP, SLC24A3, BCORL1, H6PD, ASAP3, KCTD17, STIM1, ABL1, SLC44A2, GYPC, EIF3D, VASN, PLAT, TMEM132A,
CTSF, DLGAP4, GANAB, ZMIZ1, GAA, SF1, CHST14, NONO, GDI1, TFE3, GRINA, CHST3, PDLIM7, POLD2, DENND2B, SSC5D, PHF19, PHF23, PHF1, CCDC102A, P4HA2, LRP3, CCT7, PSMD3, VPS39,
PCBP4, C11orf68, CHPF2, SMARCB1, BAP1, GNA12, MXRA7, C6orf89, PBXIP1, CTIF, LDB1, NT5DC2, SCARF2, MMP2, TGFB1I1, ELK1, PSKH1, CLSTN1, ITGB5, ADAMTS2, PLCG1, KCTD15, MED12, SHMT2, SSRP1

Transcription factor: TEAD2 (TEA domain transcription factor 2)
